Disease: autoimmune interstitial lung, joint, and kidney disease
Species: Rattus norvegicus
Database: Rat Genome Database disease ontology annotations
Description: An autoimmune disease that is characterized by interstitial lung disease, inflammatory arthritis, and immune complex-mediated renal disease and that has material basis in heterozygous mutation in the COPA gene on chromosome 1q23.
Identifier: DOID:0081242
Synonyms: AILJK; autoimmune interstitial lung disease-arthritis syndrome; autoinflammation and autoimmunity, systemic with immune dysregulation; COPA-RELATED CONDITION; COPA syndrome
Parent terms: is a autosomal dominant disease; is a interstitial lung disease; is a autoimmune disease; is a kidney disease; is a primary immunodeficiency disease; is a arthritis
Evidence codes: ISO sequence orthology; ISS sequence or structural similarity

Genes annotated directly (2):
- Copa (coat protein complex I subunit alpha): ISO from OMIM; ISO from ClinVar PMID:17576681; ISS from MouseDO
- Oas2 (2'-5' oligoadenylate synthetase 2): ISO from OMIM
